Organism: Macaca mulatta
Source: Gene Ontology annotations
Aspect: biological process
Evidence codes: IEA electronic annotation

Genes annotated directly (1):
- DAB2 (DAB adaptor protein 2): involved in, IEA

GO term: leading edge cell differentiation
The process in which relatively unspecialized cells acquire specialized structural and/or functional features of leading edge cells, cells at the front of a migrating epithelial sheet.
Identifier: GO:0035026
Parent terms: is a epithelial cell differentiation
